Compound: Kinome_3127
Species: Homo sapiens
Database: DSigDB
Evidence: kinase inhibitor profiling, Roche panel

Targets (1):
- SYK (spleen associated tyrosine kinase): Ki 12.5893 nM
